# zymogen inhibition

Organism: Rattus norvegicus
Source: Gene Ontology annotations
Aspect: biological process
Evidence codes: ISO sequence orthology

Any process that prevents the proteolytic processing of an inactive enzyme to an active form.

Genes annotated directly (1):
- Furin (furin (paired basic amino acid cleaving enzyme)): involved in, ISO

Identifier: GO:0097341
Synonyms: prevention of zymogen activation
Parent terms: is a negative regulation of protein processing
